# calcium ion import across plasma membrane (GO:0098703)

Organism: Rattus norvegicus
Source: miEAA, GO Annotations indirect mature

microRNAs (1):
rno-miR-1-3p
